# central nervous system morphogenesis

Organism: Danio rerio
Source: FishEnrichr library Phenotype GeneRIF Predicted zscore
Set type: genes predicted for the term from their co-expression with genes already linked to it

Genes (87):
smyhc1 ascl1b dlx2a flot2a her4.2 lfng mdka hoxd4a nr2f2 nr2f1a fzd7a net1 lrp5 neurog1 cyp26c1 meis1b grem2b cdh2 fras1 igf2bp1 frem3 mylpfa sgcd gli2a actn3a
fbn3 tnnt3a frem1b nr2f1b itga8 nrarpb shox nr2e1 dla dlx1a meis3 gli1 sox9a cdon boc chrnd ajuba cxcl12b cav3 col4a6 myh10 fgfr2 isl2a mef2ca zeb1b
ntn1b her12 slc1a2b gli2b lamb1a pou3f2b hes1 s1pr1 unc45b col4a5 smyd1b sfrp2 dld ptch2 top2b sox5 atp1a2a jam3b yap1 stac3 hapln1a her2 col18a1a nes rapsn
nrarpa pcdh18b jag1b arxa zbtb16a dcaf7 fabp7a mybpc2b gja2 egfl6 epha4a znf503
